DLD-1
Homo sapiens, Enrichr library DepMap CRISPR GeneDependency CellLines 2023

Set type: genes whose CRISPR knockout reduces the fitness of a cancer cell line
Resource: https://depmap.org/

Genes (485):
AAAS, AARS2, AASDHPPT, ACACA, ACOX1, ADAT2, ADAT3, ADSS2, AGAP9, AHCYL1, AMBRA1, ANKRD40, ANKRD49, AP2B1, AQP7, ARID1A, ASCC3, ASH2L, ATG9A, ATIC, ATP5ME, ATP5MG, ATP5PF, ATP5PO, ATXN10,
AURKAIP1, AVPR1A, BARD1, BCS1L, BET1, BIRC6, BLTP2, BMF, BRAT1, BRCA1, BRCA2, BRD2, BTAF1, C18ORF21, C1QBP, C9orf78, CA5A, CAD, CADM4, CAMLG, CARS2, CCDC12, CCDC137, CD2BP2, CDC42SE1,
CDIN1, CENPP, CFDP1, CHCHD3, CIRSR, CIT, CLPB, CLUH, CMC1, CNOT4, CNOT9, COA3, COA5, COA6, COA7, COASY, COQ2, COQ3, COQ5, COX10, COX11, COX15, COX19, COX4I1, COX6B1,
COX6C, COXFA4, CPOX, CRIPT, CTAGE9, CTNNB1, CWC25, CYB5B, CYC1, DARS2, DCPS, DDX1, DDX28, DHODH, DHX30, DHX35, DIAPH1, DIDO1, DLST, DNAAF5, DNAJA1, DNAJB6, DNAJC19, DNLZ, DOLK,
DOT1L, DPY30, DRAP1, DRG1, DROSHA, DUS2, EARS2, EED, EEFSEC, EIF5AL1, ELAVL1, ELOF1, EMC1, EMC2, EMC4, EMC6, ENO1, ERAL1, EXOC2, EXOC4, EXOC7, EXOC8, FAF2, FAM168A, FAM50A,
FARS2, FASN, FCHO2, FERMT1, FIGLA, FLII, FPGS, GADD45GIP1, GART, GATC, GFM1, GFM2, GJD3, GLMN, GMNN, GOLGA6D, GOLGA8R, GON4L, GPATCH1, GPI, GPR137, GSDMA, GTPBP10, GTPBP8, GUCA2A,
H2AC7, HAPLN2, HARS2, HAX1, HCCS, HEMK2, HIGD2A, HK2, HNRNPA1, HNRNPA1L2, HNRNPF, HSD17B10, HSD17B12, HSF1, HSP90AA1, HSP90AB1, HSPA14, HTRA2, IBA57, IDH3A, IMPDH2, INTS13, INTS14, INTS15, ISCA1,
ITGB5, KATNB1, KCTD10, KDM8, KDSR, KMT2A, KRAS, KRTAP10-1, KRTAP5-3, LAGE3, LARS2, LCE1B, LEMD2, LLPH, LRRC37A2, LRRC37B, LSM12, LST1, MAF1, MATR3, MBTPS2, MCMBP, MEAF6, MED10, MED23,
MED24, MED7, MEN1, METTL1, METTL17, MICOS10, MICOS13, MIMS1, MIOS, MIPEP, MMGT1, MNT, MRE11, MRM2, MRM3, MRPL1, MRPL11, MRPL12, MRPL13, MRPL14, MRPL15, MRPL16, MRPL17, MRPL18, MRPL19,
MRPL2, MRPL20, MRPL23, MRPL24, MRPL28, MRPL42, MRPL46, MRPL47, MRPL48, MRPL50, MRPL51, MRPL52, MRPL54, MRPL58, MRPL9, MRPS15, MRPS17, MRPS18B, MRPS18C, MRPS2, MRPS25, MRPS27, MRPS28, MRPS30, MRPS33,
MRPS35, MRPS6, MRPS7, MRRF, MTCH2, MTERF3, MTFMT, MTG1, MTHFD1, MTIF2, MTRF1L, MTRFR, MTX2, MXRA7, MYBL2, NAA35, NACA2, NAMPT, NARS2, NASP, NCOA4, NDUFA13, NDUFA2, NDUFAF3, NDUFAF6,
NDUFB5, NDUFB6, NDUFS1, NDUFS2, NF1, NFE2L3, NME6, NOA1, NOTO, NR2C2AP, NSMCE1, NSMCE2, NSRP1, NSUN2, NSUN4, NUDCD1, NUP188, NXT1, OR10A4, OR10H1, OR1E2, OR4C46, OR6C6, ORC3, OSBPL9,
OST4, OXSM, PARL, PARN, PARS2, PCYT2, PDCL3, PDE12, PDSS1, PDSS2, PEX6, PFAS, PGLS, PGM3, PGP, PIK3CA, PIK3R4, PITRM1, PMVK, PNISR, PNKP, POLG, POLG2, POLR1D, POLR1G,
POT1, PPA2, PPCDC, PPP1CC, PPP6C, PRB2, PRORP, PRPF39, PRPS2, PSD4, PSMG1, PSPC1, PTAR1, PTCD1, PTDSS1, PTTG1, PUS1, PUS3, QRSL1, RAB10, RAB1A, RAB6A, RABIF, RAD54L2, RARS2,
RASA4, RB1CC1, RBIS, RBM10, RBM18, RFK, RGPD4, RHOT2, RICTOR, RNASEH2A, RNASEH2C, RPIA, RPL22L1, RPP25L, RPUSD3, RPUSD4, RRP36, RTRAF, RTTN, SAP130, SATB2, SCG5, SCO1, SCO2, SDHA,
SDHAF2, SDHB, SEC23A, SEC23B, SEC62, SFTA2, SIGLEC11, SKIC2, SKIC3, SLC20A1, SLC25A10, SLC25A26, SLC2A1, SLC35G3, SLC39A10, SLC3A2, SLC4A7, SLC7A1, SLC7A5, SMAD7, SMG8, SMIM3, SNRNP48, SOX10, SRA1,
SREBF1, SSBP1, STARD7, STEEP1, STIP1, SUZ12, SVBP, TAF13, TAF1D, TAF4, TAFAZZIN, TAX1BP1, TBL1XR1, TCEA1, TCERG1, TCF7L2, TEDC1, TEFM, TEN1, TFB1M, TFG, THUMPD1, TIMM17A, TKT, TMEM11,
TMEM242, TMEM41B, TMEM70, TMX2, TNPO1, TOMM6, TOMM70, TPRKB, TRAPPC2L, TRMT1, TRMT10C, TRMT2A, TRMT6, TRMT61A, TRNAU1AP, TRUB2, TSFM, TSLIG3B, TTC7A, TUBD1, TUFM, TWF2, TWNK, TYRO3, UAP1,
UBA6, UBE2G2, UBE2V1, UBE2Z, UGP2, UMPS, UQCC1, UQCC2, UQCC3, UQCR10, UQCRB, UQCRQ, UROS, USE1, UTP14A, UXS1, VDAC2, VEZT, WAPL, WARS2, WDR4, WDR73, WDR83OS, WDR89, XRCC2,
YAP1, ZC3H3, ZMYND8, ZNF236, ZNF593, ZNF622, ZNF689, ZNHIT1, ZNRD2, ZRANB2
